fatal familial insomnia
Danio rerio, Alliance of Genome Resources disease annotations

A prion disease that is characterized by insomnia, hallucinations, dementia and death, located in the brain.

Identifier: DOID:0050433
Synonyms: familial fatal insomnias; FFI
Parent terms: is a prion disease; is a Sleep Initiation and Maintenance Disorders
Evidence codes: IEA electronic annotation

Associated genes (5):
- mir146a (microRNA 146a): implicated via orthology, IEA based on MIR146A (Hsa)
- nefla (neurofilament light chain a): marker via orthology, IEA based on NEFL (Hsa)
- neflb (neurofilament light chain b): marker via orthology, IEA based on NEFL (Hsa)
- prnpa (prion protein a (Kanno blood group)): implicated via orthology, IEA based on PRNP (Hsa), Prnp (Mmu)
- prnpb (prion protein b): implicated via orthology, IEA based on Prnp (Mmu)
